Organism: Mus musculus
Source: Enrichr library Allen Brain Atlas
Set type: genes expressed above or below the brain average in a brain structure
Resource: http://www.brain-map.org/

Up-regulated or higher (301):
Abcb6, Abhd15, Acot13, Actc1, Acy3, Acyp1, Adcy9, Adgra1, Aipl1, Alas2, Aldh1b1, Aldh3b1, Ankk1, Apbb1ip, Apln, Aqp2, Aqp5, Arhgap12, Arhgap26, Art1, Atg5, Atp9b, Atrx, Aurkb, B3galt2,
Bcl11a, Blzf1, Bmp3, Bnip2, Bzw1, C14ORF93, C16ORF91, C17ORF59, C17ORF75, C1ORF228, C20ORF173, C4ORF46, C7ORF62, C8ORF46, C9ORF41, C9ORF9, Cap2, Cars1, Ccbe1, Ccdc122, Ccdc158, Ccdc89, Ccn1, Ccn2, Cd34,
Cdh11, Chrd, Chrm3, Chrm4, Cldn16, Clip2, Clptm1l, Clu, Cnih3, Cntnap4, Col5a1, Cop1, Cort, Cplx3, Crybg2, Csrp1, Ctps1, Ctrc, CXORF23, Dbndd2, Dhx35, Dip2b, Dkk3, Dlgap1, Dnaja3,
Dsg3, Dtwd2, Enpp3, Entrep2, Hlf, Ergic2, Etfa, Etv5, Fam131b, Fam163b, Fam184a, Frmd8, Fyb2, Gab3, Gabrp, Gadd45a, Gadd45b, Galnt9, Gamt, Gng12, Gnl2, Gpr161, Gpr26, Gpt2, Grm3,
Hivep1, Hkdc1, Hunk, Icmt, Ier5, Igfbp4, Igsf9b, Inppl1, Insl6, Itga7, Kat14, Kcnh7, Kcnip3, Kcnn1, KIAA1107, KIAA1217, KIAA1462, Klhl2, Lct, Lgals2, Limch1, Lipg, LOC100129924, Loxl3, Lpar1,
Ly6g6c, Lypd6, Lztr1, Mamstr, Mapk8ip1, Mcam, Mia2, Mical2, Mllt3, Mmp17, Mmp8, Mpzl1, Ms4a2, Mst1r, Mtmr1, Mtrr, Myorg, Neurod6, Nhlrc3, Nkain1, Npnt, Nptx2, Nr3c2, Nr4a1, Nudt17,
Nudt4, Obscn, Olig1, Opn1mw, Opn1sw, Or4b1, Osbpl1a, Osgepl1, Pak4, Pak5, Pcsk1, Pcsk5, Pde1a, Pdlim1, Pgap1, Pi15, Pias2, Pigh, Pip4k2a, Pak1, Pld1, Plekha7, Ppid, Ppil1, Ppp1r3f,
Ppwd1, Prap1, Prdm11, Prickle1, Prkcb, Prnd, Psmc2, Pycr2, Rab1a, Rai14, Ramp1, Rasal1, Rasip1, Rassf1, Raver1, Rell1, Rnf133, Rnf141, Rnf186, Rock2, Rph3a, Rprm, Rrm2, Rtkn, Rwdd3,
Rxfp1, Sack1f, Sash3, Satb1, Scai, Scg3, Sdk2, Sel1l3, Sema4d, Septin3, Septin7, Septin8, Serinc2, Sharpin, Shbg, SI, Sidt2, Siglecl1, Sla2, Slc10a1, Slc11a1, Slc15a4, Slc1a2, Slc23a3, Slc2a2,
Slc38a5, Slc44a1, Slc60a1, Slco2a1, Smarcd1, Smyd5, Snw1, Sox10, Sox8, Spam1, Speg, Spink1, Srd5a2, Ss18l2, Sstr4, St6galnac3, St6galnac5, Stard7, Surf6, Taldo1, Tanc2, TAS2R16, Tbr1, Tecta, Thbs4,
Thoc2, Thpo, Tle1, Tle4, Tm9sf1, Tmc7, Tmem132a, Tmem132d, Tmem151a, Tmem19, Tmem200a, Tmem63c, Tmem64, Tmem65, Tmem74, Traf4, Trib1, Trim59, Trit1, Trpm5, Tshz2, Tspan2, TSSK1B, Ttc9b, Tyrp1,
Ube2d1, Umodl1, Unc5a, Usp25, Vamp2, Vcp, Vps13a, Vps35, Wdhd1, Wdr17, Xcr1, Zbtb16, Zbtb42, Zbtb7a, Zdhhc9, Zfand3, Zfp239, Zfp260, Zfp280c, Zhx1, ZNF175, ZNF205, ZNF566, Zscan10, Zswim5,
Zyg11a

Down-regulated or lower (300):
Abhd5, Accs, Ada, Adam2, Adamdec1, Adamts6, Aebp1, Agbl3, Agmo, Akap14, Aldh16a1, Angpt1, Hap1, Apobec4, Arhgap24, Arhgef16, Arl14, Arl9, Asf1b, Bnc1, Atg16l2, Atg4a, Baiap2l1, Bbox1, Bbs10,
Bcam, Bcl7c, Bmx, Btg4, Btla, C14ORF180, C1ORF86, C1qtnf3, C4ORF22, C6ORF165, C9ORF171, C9ORF64, Calb2, Camk2d, Capza3, Ca3, Catsperb, Cav1, Cbln4, Ccdc78, Ccdc83, Ccdc85a, Ccl4, Ccno, Cd38,
Cd3e, Cd83, Cda, Cdc14b, Cdc20, Cdh17, Cdhr5, Cdk5, Cdx2, Cep350, Cep55, Cgrrf1, Chek2, Cltrn, Colec12, Cp, Crb1, Crisp2, Crtap, Crybb1, Crybg3, Cst5, Cul7, Cysltr1, Dcdc5,
Ddx60, Dgka, Dhx34, Dlk1, Dnajb4, Dnd1, Dntt, Dok7, Dpy19l4, Dtna, Ece2, Eddm3b, Efemp1, Efhc1, Efhc2, Ehd4, Eif1ad, Eif2b3, Elavl1, Entpd2, Epha8, Ephx1, Fah, Faim, Fam20c,
Fgf2, Fhl5, Fkbp14, Gabrg1, Gal, Galnt1, Galr2, Gask1a, Gfus, Ghr, Gja8, Glt8d1, Gpld1, Gpr153, Gpr45, Gpr82, Gpx6, Greb1l, Grxcr2, Gtf2ird1, Ngb, Haus8, Heg1, Hlcs, Hormad1,
Hsd17b6, Ifngr1, Igfbp2, Ikzf1, Il15ra, Il1r2, Il25, Il6ra, Ints3, Iqcb1, Iqck, Islr, Isoc1, Isyna1, Itga10, Itih5, Kcnh6, Kirrel2, Kiss1r, Krt84, Lama1, Lamb2, Ldhd, Lfng, Lgals8,
Lhfpl3, Lin9, LOC730159, Lonp2, Lonrf3, Lrrc32, Lrrc8e, Lsm12, Lyar, Lyzl1, Mageb18, Maml3, Map4k1, Gckr, Marveld2, Mast4, Mcm4, Megf11, Mepe, Mip, Mmp9, Mocos, Mogat2, Morn3, Mpp4,
Mrc1, Ms4a13, Msgn1, Msl1, Mylk, N4bp2, Naa16, Nalcn, Ndst2, Nfe2, Nmur1, Nmur2, Nsun5, Nudt16, Or11h6, Or6b1, Osgin1, Panx3, Paox, Pag1, Parva, Patz1, Pctp, Pdgfrl, Pdpn,
Peg10, Phactr2, Pigv, PIH1D3, Plbd1, Plch1, Plin4, Postn, Pou5f1, Prelp, Prlhr, Ptcra, Rab44, Rad9b, Rarres1, Rec8, Reg3g, Retn, Ripk2, Rnase6, Rnf151, Ropn1l, Rufy4, S100a1, Samd4,
Scgb3a2, Sdc2, Sdr16c5, Sec31b, Selenov, Septin14, Serp1, Serpinh1, Sfrp2, Sgpp1, Sh3bp5l, Shc4, Siglec1, Slc16a10, Slc16a4, Slc18a1, Slc22a8, Slc4a4, Snx5, Spaca4, Spag1, Sparc, Spmap2l, Spry1, Steap1,
Stk3, Stoml3, Syce3, Sypl2, Syt9, Tap1, Tbata, Tbck, Polk, Tex22, Thumpd2, Ticam1, Tmc4, Tmed6, Tmem145, Tmem171, Tmem207, Tmem209, Tmem240, Tmem39b, Tmie, Tnk1, Trabd, Triobp, Trp53inp1,
Trpc7, Tspan4, Tspan8, Ttc29, Tulp3, Ucp3, Ufsp1, UGT1A3, Ulbp1, Vars2, Vat1, Vit, Vpreb3, Vps72, Vsig2, Xirp1, Zbbx, Zcchc4, Zfhx3, Zfp423, Zfp521, Zfp618, Zfp654, Zfp750, Zfp786

Set: Retrosplenial area, ventral part, layer 6b
